Relations of Homo sapiens FOXL1 in curated interaction databases, through Pathway Commons

FOXL1 interacts with AARS2 (IntAct/BioGRID) [PMID 25609649]; ABCF3 (IntAct/BioGRID) [PMID 25609649]; ADAR (IntAct/BioGRID) [PMID 25609649]; ARID3A (IntAct/BioGRID) [PMID 25609649, 35140242]; ARID3B (IntAct/BioGRID) [PMID 25609649, 35140242]; ARID4B (IntAct/BioGRID) [PMID 35140242]; ARID5B (IntAct/BioGRID) [PMID 35140242]; ATXN1 (IntAct/BioGRID) [PMID 35140242]; ATXN1L (IntAct/BioGRID) [PMID 35140242]; BAZ1A (IntAct/BioGRID) [PMID 25609649]; BCL9 (IntAct/BioGRID) [PMID 35140242]; BCOR (IntAct/BioGRID) [PMID 35140242]; BMPR2 (HPRD) [PMID 15188402]; BTAF1 (IntAct/BioGRID) [PMID 25609649]; CALM1 (BioGRID) [PMID 35140242]; CALM2 (IntAct/BioGRID) [PMID 35140242]; CALM3 (BioGRID) [PMID 35140242]; CANX (IntAct/BioGRID) [PMID 35140242]; CENPB (IntAct/BioGRID) [PMID 25609649]; CHD1L (IntAct/BioGRID) [PMID 25609649]; CHD7 (IntAct/BioGRID) [PMID 35140242]; CIC (IntAct/BioGRID) [PMID 35140242]; CKAP5 (IntAct/BioGRID) [PMID 25609649]; COG5 (IntAct/BioGRID) [PMID 25609649]; COPA (IntAct/BioGRID) [PMID 25609649].
FOXL1 interacts with CPSF2 (IntAct/BioGRID) [PMID 25609649]; CUX1 (IntAct/BioGRID) [PMID 35140242]; DACH1 (IntAct/BioGRID) [PMID 35140242]; DARS2 (IntAct/BioGRID) [PMID 25609649]; DCUN1D5 (IntAct/BioGRID) [PMID 25609649]; DDX39A (IntAct/BioGRID) [PMID 25609649]; DDX52 (IntAct/BioGRID) [PMID 25609649]; DHFR (IntAct/BioGRID) [PMID 25609649]; DYNC1H1 (IntAct/BioGRID) [PMID 25609649]; DYNLL2 (IntAct/BioGRID) [PMID 35140242]; ECPAS (IntAct/BioGRID) [PMID 25609649]; EEF1D (IntAct/BioGRID) [PMID 25609649]; EIF4G1 (IntAct/BioGRID) [PMID 25609649]; ESYT1 (BioGRID) [PMID 25609649]; FASN (IntAct/BioGRID) [PMID 25609649]; FBRSL1 (IntAct/BioGRID) [PMID 35140242]; FEN1 (IntAct/BioGRID) [PMID 25609649]; FOXC1 (IntAct/BioGRID) [PMID 35140242]; FOXP1 (IntAct/BioGRID) [PMID 35140242]; FOXP4 (IntAct/BioGRID) [PMID 35140242]; GADD45GIP1 (IntAct/BioGRID) [PMID 25609649]; GAPVD1 (IntAct/BioGRID) [PMID 25609649]; GBF1 (IntAct/BioGRID) [PMID 25609649]; GPS2 (IntAct/BioGRID) [PMID 35140242]; GRPEL1 (IntAct/BioGRID) [PMID 35140242].
FOXL1 interacts with GSE1 (IntAct/BioGRID) [PMID 35140242]; GTF3C1 (IntAct/BioGRID) [PMID 25609649]; GTF3C4 (IntAct/BioGRID) [PMID 25609649]; GTF3C5 (IntAct/BioGRID) [PMID 25609649]; HDAC2 (IntAct/BioGRID) [PMID 25609649]; HDAC3 (IntAct/BioGRID) [PMID 35140242]; HDAC6 (IntAct/BioGRID) [PMID 25609649]; HEATR1 (IntAct/BioGRID) [PMID 25609649]; HELLS (IntAct/BioGRID) [PMID 25609649]; HERC5 (IntAct/BioGRID) [PMID 25609649]; HIVEP1 (IntAct/BioGRID) [PMID 35140242]; HK2 (IntAct/BioGRID) [PMID 25609649]; HK3 (IntAct/BioGRID) [PMID 25609649]; HMG20A (IntAct/BioGRID) [PMID 35140242]; HNRNPUL2 (IntAct/BioGRID) [PMID 25609649]; HSPA14 (IntAct/BioGRID) [PMID 25609649]; IARS1 (IntAct/BioGRID) [PMID 25609649]; IFRD1 (IntAct/BioGRID) [PMID 25609649]; INTS3 (IntAct/BioGRID) [PMID 25609649]; IRF9 (IntAct/BioGRID) [PMID 25609649]; KDM2B (IntAct/BioGRID) [PMID 35140242]; KDM6A (IntAct/BioGRID) [PMID 35140242]; KIF22 (IntAct/BioGRID) [PMID 25609649]; KMT2C (IntAct/BioGRID) [PMID 35140242]; KMT2D (IntAct/BioGRID) [PMID 35140242].
FOXL1 interacts with LMNB2 (IntAct/BioGRID) [PMID 25609649]; MAP2K3 (IntAct/BioGRID) [PMID 25609649]; MAP7D1 (IntAct/BioGRID) [PMID 25609649]; MDN1 (IntAct/BioGRID) [PMID 25609649]; MID1IP1 (IntAct/BioGRID) [PMID 35140242]; MIDEAS (IntAct/BioGRID) [PMID 35140242]; MORC4 (IntAct/BioGRID) [PMID 35140242]; MRPL38 (IntAct/BioGRID) [PMID 25609649]; MRPL45 (IntAct/BioGRID) [PMID 25609649]; MRPS30 (IntAct/BioGRID) [PMID 25609649]; MYH14 (IntAct/BioGRID) [PMID 35140242]; MYO1B (IntAct/BioGRID) [PMID 35140242]; MYO6 (IntAct/BioGRID) [PMID 35140242]; MYO9B (IntAct/BioGRID) [PMID 25609649]; NAA40 (BioGRID) [PMID 25609649]; NCAPD2 (IntAct/BioGRID) [PMID 25609649]; NCAPD3 (IntAct/BioGRID) [PMID 25609649]; NCAPG (IntAct/BioGRID) [PMID 25609649]; NCAPH (IntAct/BioGRID) [PMID 25609649]; NCOR1 (IntAct/BioGRID) [PMID 35140242]; NCOR2 (IntAct/BioGRID) [PMID 35140242]; NELFCD (IntAct/BioGRID) [PMID 25609649]; NEMP1 (IntAct/BioGRID) [PMID 25609649]; NFIA (IntAct/BioGRID) [PMID 35140242]; NFIB (IntAct/BioGRID) [PMID 35140242].
FOXL1 interacts with NFIC (BioGRID) [PMID 35140242]; NFXL1 (IntAct/BioGRID) [PMID 25609649]; NOC2L (IntAct/BioGRID) [PMID 25609649]; NOL9 (IntAct/BioGRID) [PMID 25609649]; NOP9 (IntAct/BioGRID) [PMID 25609649]; NOVA1 (IntAct/BioGRID) [PMID 25609649]; NR2C2 (IntAct/BioGRID) [PMID 25609649]; NR2F1 (IntAct/BioGRID) [PMID 25609649]; NR3C1 (IntAct/BioGRID) [PMID 25609649]; NSDHL (IntAct/BioGRID) [PMID 25609649]; NSF (IntAct/BioGRID) [PMID 25609649]; NUP107 (BioGRID) [PMID 25609649]; NUP133 (IntAct/BioGRID) [PMID 25609649]; NUP205 (IntAct/BioGRID) [PMID 25609649]; NUP98 (IntAct/BioGRID) [PMID 25609649]; ORC2 (IntAct/BioGRID) [PMID 25609649]; ORC3 (IntAct/BioGRID) [PMID 25609649]; ORC4 (IntAct/BioGRID) [PMID 25609649]; PA2G4 (IntAct/BioGRID) [PMID 25609649]; PAX5 (BioGRID) [PMID 35140242]; PAXIP1 (IntAct/BioGRID) [PMID 35140242]; PCGF1 (IntAct/BioGRID) [PMID 35140242]; PDS5A (IntAct/BioGRID) [PMID 25609649]; PGRMC1 (IntAct/BioGRID) [PMID 35140242]; PHB1 (IntAct/BioGRID) [PMID 35140242].
FOXL1 interacts with PI4KA (IntAct/BioGRID) [PMID 25609649]; POLE (IntAct/BioGRID) [PMID 25609649]; POU2F1 (IntAct/BioGRID) [PMID 35140242]; PPP6R1 (BioGRID) [PMID 25609649]; PRR12 (IntAct/BioGRID) [PMID 35140242]; PUF60 (IntAct/BioGRID) [PMID 25609649]; RAD50 (IntAct/BioGRID) [PMID 25609649]; RALY (IntAct/BioGRID) [PMID 25609649]; RANBP2 (IntAct/BioGRID) [PMID 25609649]; RANGAP1 (IntAct/BioGRID) [PMID 25609649]; RCOR3 (IntAct/BioGRID) [PMID 35140242]; RIF1 (IntAct/BioGRID) [PMID 25609649]; RING1 (IntAct/BioGRID) [PMID 35140242]; RINT1 (IntAct/BioGRID) [PMID 25609649]; RMDN3 (IntAct/BioGRID) [PMID 25609649]; RRBP1 (IntAct/BioGRID) [PMID 25609649]; RYBP (IntAct/BioGRID) [PMID 35140242]; SATB1 (IntAct/BioGRID) [PMID 25609649, 35140242]; SATB2 (IntAct/BioGRID) [PMID 25609649, 35140242]; SCRIB (IntAct/BioGRID) [PMID 25609649]; SF3B1 (BioGRID) [PMID 25609649]; SIX4 (IntAct/BioGRID) [PMID 35140242]; SIX5 (IntAct/BioGRID) [PMID 25609649]; SKP1 (IntAct/BioGRID) [PMID 35140242]; SMARCA1 (IntAct/BioGRID) [PMID 25609649].
FOXL1 interacts with SMARCA5 (IntAct/BioGRID) [PMID 25609649]; SMARCAD1 (IntAct/BioGRID) [PMID 25609649]; SMC1A (IntAct/BioGRID) [PMID 25609649]; SMC2 (IntAct/BioGRID) [PMID 25609649]; SMC3 (IntAct/BioGRID) [PMID 25609649]; SMC4 (IntAct/BioGRID) [PMID 25609649]; SMPD4 (IntAct/BioGRID) [PMID 25609649]; SNX2 (IntAct/BioGRID) [PMID 25609649]; SPIDR (IntAct/BioGRID) [PMID 25609649]; SSBP1 (IntAct/BioGRID) [PMID 35140242]; STAG1 (IntAct/BioGRID) [PMID 25609649]; STOM (IntAct/BioGRID) [PMID 25609649]; STRBP (IntAct/BioGRID) [PMID 25609649]; SUGP2 (BioGRID) [PMID 25609649]; SYMPK (IntAct/BioGRID) [PMID 25609649]; TAF9 (BioGRID) [PMID 25609649]; TBL1X (IntAct/BioGRID) [PMID 35140242]; TCF7L2 (IntAct/BioGRID) [PMID 35140242]; TLE1 (IntAct/BioGRID) [PMID 35140242]; TLE3 (IntAct/BioGRID) [PMID 25609649, 35140242]; TLE4 (IntAct/BioGRID) [PMID 35140242]; TLE5 (IntAct/BioGRID) [PMID 35140242]; TOMM40 (IntAct/BioGRID) [PMID 25609649]; TOMM70 (IntAct/BioGRID) [PMID 25609649]; TOP3B (BioGRID) [PMID 25609649].
FOXL1 interacts with TPM1 (IntAct/BioGRID) [PMID 35140242]; TRMT2A (IntAct/BioGRID) [PMID 25609649]; TRPS1 (IntAct/BioGRID) [PMID 35140242]; UBE4A (IntAct/BioGRID) [PMID 25609649]; UFL1 (IntAct/BioGRID) [PMID 25609649]; USP7 (IntAct/BioGRID) [PMID 35140242]; UTP20 (IntAct/BioGRID) [PMID 25609649]; UTP6 (IntAct/BioGRID) [PMID 25609649]; VARS1 (IntAct/BioGRID) [PMID 25609649]; YAF2 (IntAct/BioGRID) [PMID 35140242]; YARS1 (IntAct/BioGRID) [PMID 25609649]; YY1 (IntAct/BioGRID) [PMID 25609649]; YY1AP1 (IntAct/BioGRID) [PMID 35140242]; ZEB1 (IntAct/BioGRID) [PMID 35140242]; ZEB2 (IntAct/BioGRID) [PMID 35140242]; ZFHX3 (IntAct/BioGRID) [PMID 35140242]; ZFHX4 (IntAct/BioGRID) [PMID 25609649, 35140242]; ZNF281 (IntAct/BioGRID) [PMID 35140242]; ZNF503 (IntAct/BioGRID) [PMID 35140242]; ZNF536 (IntAct/BioGRID) [PMID 35140242]; ZNF608 (IntAct/BioGRID) [PMID 35140242]; ZNF609 (IntAct/BioGRID) [PMID 35140242]; ZNF703 (IntAct/BioGRID) [PMID 35140242].